nab2
Homo sapiens, Harmonizome dataset GeneRIF Biological Term Annotations

NGFI-A binding protein 2 (EGR1 binding protein 2). This gene encodes a member of the family of NGFI-A binding (NAB) proteins, which function in the nucleus to repress transcription induced by some members of the EGR (early growth response) family of transactivators. NAB proteins can homo- or hetero-multimerize with other EGR or NAB proteins through a conserved N-terminal domain, and repress transcription through two partially redundant C-terminal domains. Transcriptional repression by the encoded protein is mediated in part by interactions with the nucleosome remodeling and deactylase (NuRD) complex. Alternatively spliced transcript variants have been described, but their biological validity has not been determined. [provided by RefSeq, Jul 2008] (NCBI Entrez Gene Database, 4665)

Set type: biological term
Association: gene-biological term associations from literature-supported statements describing functions of genes
Measurement: association by literature curation

Genes (9):
BCAR1 EGR1 EGR2 EGR3 NAB2 STAT6 TGFB1 TNPO1 VEGFA
